spindle microtubule (GO:0005876)
Caenorhabditis elegans, WormEnrichr library Coexpression Predicted GO Cellular Component 2018

Set type: genes predicted for the term from their co-expression with genes already linked to it

Genes (38):
- rfc-3 (Replication factor C subunit 3)
- cyk-4 (Rac GTPase-activating protein 1)
- lex-1 (Tat-binding homolog 7)
- gld-3 (Defective in germ line development protein 3)
- act-2 (Actin-2)
- mex-6 (Zinc finger protein mex-6)
- icp-1 (Inner centromere protein ARK-binding domain-containing protein)
- lin-54 (CRC domain-containing protein;Protein lin-54)
- pcn-1 (Proliferating cell nuclear antigen)
- tba-1 (Tubulin alpha chain)
- zen-4 (Kinesin-like protein)
- fsn-1 (F-box/SPRY domain-containing protein 1)
- gpd-1 (Glyceraldehyde-3-phosphate dehydrogenase 1)
- mes-4 (Histone-lysine N-methyltransferase mes-4)
- meg-1 (Protein meg-1)
- mcm-4 (DNA replication licensing factor mcm-4)
- mex-5 (Zinc finger protein mex-5)
- pos-1 (RNA-binding protein pos-1)
- scc-1 (Sister chromatid cohesion protein 1)
- plk-1 (Serine/threonine-protein kinase plk-1)
- ulp-2 (Ubiquitin-like protease 2;Ubiquitin-like protease family profile domain-containing protein)
- efl-1 (E2F/DP family winged-helix DNA-binding domain-containing protein)
- rad-51 (DNA repair protein RAD51 homolog)
- rcor-1 (REST corepressor rcor-1)
- spn-4 (RRM domain-containing protein)
- isw-1 (Chromatin-remodeling complex ATPase chain isw-1)
- npp-10 (Nuclear pore complex protein Nup98)
- meg-4 (J domain-containing protein)
- cdc-25.1 (M-phase inducer phosphatase cdc-25.1)
- dscc-1 (Sister chromatid cohesion protein DCC1)
- nasp-2 (Tetratricopeptide SHNi-TPR domain-containing protein)
- mrg-1 (Mortality factor related protein 1)
- hsr-9 (Protein hsr-9)
- mei-1 (Meiotic spindle formation protein mei-1)
- cdk-1 (Cyclin-dependent kinase 1)
- mcm-3 (DNA replication licensing factor MCM3)
- F40F8.11 (NADAR domain-containing protein)
- tbp-1 (TATA-box-binding protein)
